abnormal size (part 1 of 2)
Drosophila melanogaster, FlyBase phenotype annotations (phenotypic class, or the anatomical structure affected)

A phenotype that is any abnormality in the size of the whole body or some body part compared to wild-type.

Identifier: FBcv:0000357
Synonyms: size defective
Parent terms: is a phenotype
Child terms with annotated genes: abnormal body size (283); neoplasia (43); increased size (106); decreased size (378)
Aspect: phenotypic class
Further genes annotated only to more specific terms: 416

Genes whose perturbation gives this phenotype (430):
- Mms19: Mms19<EY00797> (third instar larval stage) PMID:29361561
- mTor: mTor<2L1> (adult stage, somatic clone) PMID:11069885
- Ada3: Ada3<Δ9> (third instar larval stage) PMID:17967867; Ada3<1> (third instar larval stage) PMID:17967867; Ada3<2> (third instar larval stage) PMID:17967867; 2 more
- ex: ex<1> (adult stage) PMID:8269855; ex<697> (adult stage) PMID:8269855; ex<e1> (adult stage, somatic clone) PMID:26143992; 1 more
- pic: pic<HK-2-3> (larval stage) PMID:31170139
- Col4a1: Col4a1<DTS-L10> (adult stage) PMID:31623094; Col4a1<b-9> (adult stage) PMID:31623094; Col4a1<DTS-L5> (adult stage) PMID:31623094; 5 more
- Sema1a: Sema1a<k13702> (P-stage) PMID:38738602
- tnc: tnc<EY03355> (larval stage) PMID:29901439
- Mst77F (Male-specific transcript 77F): Mst77F<Δ1> (adult stage, male) PMID:27810970
- CG2076: Tmbim5<KO> (adult stage) PMID:40973741
- fzy: fzy<4> (larval stage, somatic clone) PMID:24598157
- Orc2: Orc2<1> (larval stage) PMID:2498166
- crb (crumbs): crb<4> (somatic clone) PMID:20110329; crb<36> (somatic clone) PMID:20110329; crb<ΔFBM> (recessive, somatic clone) PMID:20498073
- Myb: Myb<MH107> (third instar larval stage) PMID:15375215; Myb<MH107> (third instar larval stage) PMID:15489525; Myb<2> (adult stage) PMID:11807028; 1 more
- l(3)SG45: l(3)SG45<1> (larval stage) PMID:2498166
- elgi: elgi<1> (third instar larval stage) PMID:30699121; elgi<1> (adult stage, recessive) PMID:30699121
- ptc: ptc<S2> (oogenesis, somatic clone) PMID:10769240
- Atg1: Atg1<K.GMR> PMID:17952025
- l(3)Me10: l(3)Me10<1> (cell non-autonomous, somatic clone) PMID:15110045; l(3)Me10<1> (cell autonomous, somatic clone) PMID:15110045
- Arl8: Arl8<e00336> (larval stage) PMID:30115618
- aub: aub<sting-1> (recessive, third instar larval stage) PMID:25908854
- apn (apnoia): apn<43> (recessive, second instar larval stage) PMID:30892787; apn<1> (second instar larval stage) PMID:30645584
- HnRNP-K: HnRNP-K<v4> (adult stage) PMID:10523673
- eya: eya<cs> (adult stage) PMID:31075100
- mRpS33: mRpS33<f01766> (adult stage) PMID:21890737
- Snr1: Snr1<R3> (somatic clone, third instar larval stage) PMID:27923836; Snr1<19-21> (somatic clone, third instar larval stage) PMID:27923836
- bel: bel<6> (adult stage) PMID:21775629
- Pif1A: Pif1A<1> (spermatogenesis) PMID:30741974; Pif1A<1> (adult stage, male) PMID:30741974
- Ras85D: Ras85D<V12.ey> (third instar larval stage) PMID:9389658; Ras85D<V12.ey> (adult stage, temperature conditional) PMID:9389658
- Myc: Myc<4> (larval stage, somatic clone) PMID:20951343; Myc<P0> PMID:15182669; Myc<P1> PMID:15182669
- l(3)SG31: l(3)SG31<1> (larval stage) PMID:2498166
- robo3: robo3<1> (adult stage) PMID:27780041
- fab1: fab1<21> (somatic clone) PMID:16837550
- cnk: cnk<sag13L> (third instar larval stage) PMID:10906455; cnk<sag13L> (somatic clone, third instar larval stage) PMID:10906455; cnk<sag32-3> (adult stage) PMID:10906455; 3 more
- Smn: Smn<X7> (larval stage) PMID:23063131
- Ser: Ser<unspecified> (dominant) PMID:20110329
- CycA: CycA<H170> (embryonic stage, somatic clone) PMID:8060613; CycA<L90> (embryonic stage, somatic clone) PMID:8060613
- l(1)dd11: l(1)dd11<1> (larval stage) PMID:2498166
- mod: mod<L8> (adult stage) PMID:12834864
- Slik: Slik<1> (adult stage, somatic clone) PMID:14624240
- Gmd: Gmd<B3-1> (adult stage, conditional) PMID:21926302
- Src42A: Src42A<26-1> (embryonic stage 16) PMID:30967427
- Ubqn: Ubqn<1> (adult stage, progressive, somatic clone) PMID:30804504; Ubqn<1> (prepupal stage P4) PMID:30804504
- piwi: piwi<06843> (oogenesis, recessive) PMID:30648969; piwi<2> (oogenesis, oogenesis) PMID:11463375
- SH3PX1: SH3PX1<d1> (adult stage, somatic clone) PMID:31006650
- Egfr: Egfr<E1> (dominant) PMID:24752400
- Marf: Marf<KO.mCherry> (larval stage) PMID:29898954
- Dlish: Dlish<04> (adult stage) PMID:27746048; Dlish<c> (adult stage) PMID:27746048
- Lst8 (Lst8): Lst8<1> (somatic clone) PMID:22493059
- Nprl3: Nprl3<1> (oogenesis, somatic clone) PMID:27672113
- RpS5a: RpS5a<1> (adult stage) PMID:21890737
- tor: tor<rv66> PMID:23959885
- E2f1: E2f1<i2> (oogenesis, oogenesis) PMID:12464435; E2f1<rM729> (somatic clone, third instar larval stage) PMID:30735663
- l(3)LVC73: l(3)LVC73<LVC73> (third instar larval stage) PMID:16749923
- dachs: dachs<GC13> PMID:21666802
- cnn: cnn<HK21> (third instar larval stage) PMID:28351851
- gammaTub23C: γTub23C<PI> (larval stage) PMID:7828594
- tsl: tsl<Δ> (third instar larval stage) PMID:23959885; tsl<Δ> (adult stage) PMID:23959885
- Lam: Lam<14> (pupal stage) PMID:15996653; Lam<14> (oogenesis, oogenesis) PMID:15996653
- Caf1-55: Caf1-55<p55-1> (larval stage) PMID:22241697; Caf1-55<p55-2> PMID:22241697
- barr: barr<sj440> (embryonic stage) PMID:33993253
- mor: mor<1> (larval stage, somatic clone) PMID:10601025
- rux: rux<hs.PT> (embryonic stage) PMID:12015119
- Fbxl7: Fbxl7<C616Y> PMID:25107277; Fbxl7<W389X> (somatic clone) PMID:25107277; Fbxl7<C616Y> (somatic clone) PMID:25107277; 1 more
- Sp1: Sp1<HR> (adult stage, somatic clone) PMID:27578786; Sp1<HR> (adult stage) PMID:27578786
- Csk: Csk<j1D8> (adult stage, somatic clone) PMID:15254235; Csk<j1D8> (larval stage) PMID:15254235; Csk<j1D8> (pharate adult stage) PMID:15254235
- TBC1d7 (TBC1 domain family member 7): TBC1d7<KO> (adult stage) PMID:29187524; TBC1d7<KO> (adult stage, cell non-autonomous) PMID:29187524
- Pp1-87B: Pp1-87B<87Bg-3> (third instar larval stage) PMID:2170019; Pp1-87B<87Bg-6> (third instar larval stage) PMID:2170019
- E(z): E(z)<5> (larval stage) PMID:2498166
- Pex19: Pex19<ΔF7> (larval stage) PMID:29282281; Pex19<ΔF7> (embryonic stage) PMID:29282281
- ohgt: ohgt<Ex2> (adult stage) PMID:27702999
- ds: ds<30AG4> (adult stage) PMID:26497083; ds<1> (adult stage) PMID:26497083; ds<UAO71> (third instar larval stage) PMID:16687445; 3 more
- Chchd3: Chchd3<D1> (somatic clone, third instar larval stage) PMID:27317679
- InR: InR<A1325D.GMR> PMID:24752400
- lin: lin<2> (embryonic stage) PMID:11784087
- Ssdp: Ssdp<L7> (larval stage, somatic clone) PMID:26312500
- l(2)gl: l(2)gl<4> (larval stage, somatic clone) PMID:20374622; l(2)gl<4> (larval stage)
- dpp: dpp<FO> (somatic clone, third instar larval stage) PMID:26550824; dpp<H46> (embryonic stage) PMID:11231061; dpp<hr56> (dominant) PMID:10683183; 3 more
- eIF4E1: eIF4E1<Scim-b> (larval stage) PMID:11290718; eIF4E1<Scim-a> (larval stage) PMID:11290718
- sna: sna<18> (embryonic stage) PMID:10502111; sna<20> (embryonic stage) PMID:10502111
- pdm3: pdm3<f00828> (third instar larval stage) PMID:29367405
- CycE: CycE<14.11G> (adult stage) PMID:9691043; CycE<JP> (adult stage) PMID:9691043; CycE<JP> (larval stage) PMID:9691043
- fiz: fiz<del> (adult stage) PMID:29324742
- plum: plum<Δ1> (adult stage, cell non-autonomous, somatic clone) PMID:31611773; plum<Δ1> (adult stage) PMID:31611773; plum<V11X> (adult stage) PMID:31611773; 1 more
- gt: gt<E6> PMID:4624778; gt<13z> PMID:4624778; gt<unspecified> (larval stage) PMID:19778508
- EMC4: EMC4<1> (adult stage, somatic clone) PMID:31263175
- p53: p53<GMR.Ex> (adult stage) PMID:10778859; p53<GMR.Ex> (adult stage) PMID:19960025
- l(3)SG28: l(3)SG28<1> (larval stage) PMID:2498166
- HUWE1: HUWE1<B> (dominant, female, larval stage) PMID:30261639
- bcd: bcd<CRISPR> (adult stage) PMID:38167241; bcd<CRISPR> (embryonic stage) PMID:38167241
- Raf: Raf<400B8> (spermatogenesis) PMID:11048723; Raf<11> (spermatogenesis) PMID:11048723; Raf<1> (adult stage) PMID:8013459
- arm: arm<S56F.GMR> (adult stage) PMID:18174108
- trbl: trbl<EP1119> (oogenesis, oogenesis) PMID:31484673
- ida (imaginal discs arrested): ida<Δ107> (third instar larval stage) PMID:11870214; ida<PL17> (third instar larval stage) PMID:16749923
- y: y<1> (adult stage, male) PMID:31612860
- scb: scb<1> (adult stage, somatic clone) PMID:23410794; scb<2> (adult stage, somatic clone) PMID:23410794
- lgs: lgs<20F> (larval stage) PMID:11955446
- npr3: npr3<1> (larval stage) PMID:2498166
- bowl: bowl<1> (embryonic stage) PMID:11784087
- lsn: lsn<ZZ13> (larval stage, somatic clone) PMID:20460366
- Moe: Moe<PL106> PMID:20519583; Moe<G0323> (recessive) PMID:20404112
- gish: gish<04895> (adult stage) PMID:28720768
- Lkr: Lkr<GAL4::VP16> (adult stage) PMID:30457986
- robl: robl<Z> (larval stage) PMID:10402468; robl<Z> (pupal stage) PMID:10402468
- Stat92E: Stat92E<85C9> (somatic clone - Minute background, third instar larval stage) PMID:28045022
- Ae2: Ae2<1> (oogenesis, recessive) PMID:31071312; Ae2<GD2397> (oogenesis, oogenesis) PMID:31071312; Ae2<2> (adult stage, female, recessive) PMID:31071312; 1 more
- Itpr: Itpr<1> (larval stage) PMID:9208856
- smp-30: smp-30<237> PMID:20074315
- l(1)dh2: l(1)dh2<1> (larval stage) PMID:2498166
- dco: dco<3> (somatic clone) PMID:25107277
- Grip91: Grip91<1> (larval stage) PMID:2498166
- mir-8: mir-8<jk22> (adult stage) PMID:22174085
- asp: asp<E3> (adult stage, somatic clone) PMID:1811949
- CG12942: dumpless1<CRISPR> (oogenesis, oogenesis) PMID:41057363; dumpless1<CRISPR> (egg stage) PMID:41057363
- wash: wash<Δ185> (larval stage) PMID:25754639
- pan: pan<2> (somatic clone) PMID:12730381
- EMC1: EMC1<1> (adult stage, somatic clone) PMID:31263175
- sl: sl<2> (adult stage) PMID:22132213; sl<9> (adult stage) PMID:22132213
- l(1)dd10: l(1)dd10<1> (larval stage) PMID:2498166
- Lgr3: Lgr3<ag1> (adult stage) PMID:26510564
- baf: baf<1> (larval stage) PMID:12902403
- DCP2: DCP2<tb> (third instar larval stage) PMID:32591349
- Hrb27C: Hrb27C<F2-1> (recessive, third instar larval stage) PMID:30257938; Hrb27C<J6> (adult stage, somatic clone) PMID:30257938; Hrb27C<J6> (recessive, third instar larval stage) PMID:30257938; 1 more
- Cdk1: Cdk1<E10> (larval stage) PMID:8223248; Cdk1<216A> (larval stage) PMID:8223248; Cdk1<E1-23> (larval stage) PMID:8223248; 7 more
- PIP4K: PIP4K<29> (pupal stage, conditional) PMID:28507272
- Non3: Non3<197> (adult stage, recessive); Non3<259> (adult stage, recessive)
- prd1: prd1<M56> (prepupal stage P1, somatic clone) PMID:30142146; prd1<PS1> (pupal stage P5, somatic clone) PMID:30142146
- pll: pll<7> (embryonic stage) PMID:3123323
- hop: hop<27> (third instar larval stage) PMID:28045022
- Nf1: Nf1<unspecified> PMID:11567138; Nf1<E2> (dominant, pupal stage) PMID:21949657
- ke: ke<1> (adult stage)
- scrib (scribble): scrib<1> (somatic clone, third instar larval stage) PMID:28619817; scrib<673> (larval stage, recessive) PMID:15611336; scrib<j7B3> (recessive) PMID:15611336
- PAPLA1: PAPLA1<KO> PMID:25002678; PAPLA1<1> (spermatogenesis) PMID:28422159; PAPLA1<1> (oogenesis, oogenesis) PMID:28422159
- Cul4: Cul4<G1-3> (somatic clone) PMID:19531585
- Khc: Khc<20> (adult stage, somatic clone) PMID:10749933; Khc<27> (adult stage, somatic clone) PMID:10749933
- RpLP1: RpLP1<beo> (adult stage) PMID:21890737
- hd: hd<Ff> (larval stage, somatic clone) PMID:15854909
- EMC8-9 (ER membrane protein complex subunit 8/9): EMC8-9<1> (adult stage, somatic clone) PMID:31263175
- ninaE: ninaE<17> (adult stage) PMID:28119450
- Top3alpha: Top3α<B9-2> (adult stage) PMID:21926302; Top3α<A2I3> (adult stage) PMID:21926302; Top3α<A2I3> (adult stage, conditional) PMID:21926302; 1 more
- l(3)mbt: l(3)mbt<ts1> (larval stage) PMID:38750349
- Diap1: Diap1<4> (adult stage, dominant) PMID:31548372; Diap1<UAS.cHa> (third instar larval stage) PMID:25836675
- tsr: tsr<110M> (somatic clone, third instar larval stage) PMID:27041568; tsr<N96A> (somatic clone, third instar larval stage) PMID:27041568
- DAAM: DAAM<Ex68> (adult stage) PMID:29487108; DAAM<Ex68> (adult stage) PMID:38198522
- H: H<E31> (somatic clone) PMID:20147375; H<2> PMID:23232763; H<ΔM3> (adult stage) PMID:27713501; 4 more
- ss: ss<aSc> PMID:9449463
- Atg14: Atg14<EY14568> (somatic clone, third instar larval stage) PMID:28077876; Atg14<Δ5.2> (somatic clone, third instar larval stage) PMID:28077876; Atg14<EY14568> (adult stage, somatic clone) PMID:28077876; 1 more
- Ilk: Ilk<1> (adult stage, somatic clone) PMID:23410794
- sta: sta<2> (larval stage) PMID:10022917
- l(1)dd3: l(1)dd3<1> (larval stage) PMID:2498166
- zld: zld<ZnF2> (adult stage) PMID:29261646
- PlexA: PlexA<MB09499> (P-stage) PMID:38738602; PlexA<22> (P-stage) PMID:38738602
- Sec22: Sec22<ERM1> (somatic clone) PMID:25670863
- AP-2alpha: AP-2α<3> (prepupal stage P1, somatic clone) PMID:30142146; AP-2α<3> (pupal stage P5, somatic clone) PMID:30142146
- AP-2mu: AP-2μ<NN20> (pupal stage P5, somatic clone) PMID:30142146
- PolD3: PolD3<L30> (adult stage) PMID:31100062
- chinmo: chinmo<unspecified> (larval stage, somatic clone - Minute background) PMID:20412771
- Inos: Inos<KG07679> PMID:29991509; Inos<ΔDF> PMID:29991509
- PolG1: PolG1<Y873C> (larval stage) PMID:28430993; PolG1<Y873H> (larval stage) PMID:28430993
- mus105 (mutagen-sensitive 105): mus105<la> (larval stage) PMID:2498166
- wts: wts<x1> (adult stage, somatic clone) PMID:12202036; wts<x1> (somatic clone) PMID:25107277; wts<x1> (somatic clone, third instar larval stage) PMID:26996505; 4 more
- Ptp52F: Ptp52F<18.3> (dominant, prepupal stage) PMID:24550005; Ptp52F<8.10.3> (dominant, prepupal stage) PMID:24550005
- Nprl2: Nprl2<1> (oogenesis, somatic clone) PMID:27672113
- spdo: spdo<UAS.cOa> PMID:19906847
- Invadolysin: Invadolysin<1> (larval stage) PMID:2498166; Invadolysin<4Y7> (third instar larval stage) PMID:15557119; Invadolysin<1> (third instar larval stage) PMID:15557119
- Ptth: Ptth<Delta> (third instar larval stage) PMID:29467242; Ptth<Delta> (adult stage) PMID:29467242
- Capr: Capr<2> (somatic clone - Minute background, nutrition conditional) PMID:23874212
- Papss: Papss<2> (embryonic stage) PMID:40985336
- iPLA2-VIA: iPLA2-VIA<Δ174> (third instar larval stage) PMID:29909971; iPLA2-VIA<Δ174> (adult stage, progressive) PMID:29909971; iPLA2-VIA<null> (third instar larval stage) PMID:31548400
- danr: danr<ex35> (adult stage, somatic clone - Minute background) PMID:20730908
- Ret: Ret<LM1> (embryonic stage) PMID:29361562; Ret<ko> (third instar larval stage) PMID:30157422; Ret<GMR.PR> (adult stage) PMID:15867345; 2 more
- Panx: Panx<g1> (adult stage, female) PMID:26494711; Panx<g2> (adult stage, female) PMID:26494711
- EMC2A: EMC2A<1> (adult stage, somatic clone) PMID:31263175
- vito: vito<e03237> (recessive) PMID:21177347
- unc-104 (uncoordinated-104): unc-104<170> (pupal stage P5, somatic clone) PMID:30142146
- l(3)SG38: l(3)SG38<1> (larval stage) PMID:2498166
- GATAe (GATAe): GATAe<1> (adult stage, somatic clone) PMID:26719127
- mop: mop<sfv3> (adult stage, somatic clone) PMID:21571226
- RpS3: RpS3<Plac92> (adult stage) PMID:21890737
- SkpA: SkpA<1> (larval stage) PMID:12730292
- LanA: LanA<160> (third instar larval stage) PMID:30260959; LanA<12641> (adult stage, somatic clone) PMID:23410794; LanA<9-32> (adult stage, somatic clone) PMID:23410794
- RpS5b: RpS5b<G5346> (oogenesis, oogenesis) PMID:31551467
- Kdm5: Kdm5<140> PMID:29764901
- rin: rin<2> (adult stage, somatic clone) PMID:23874212
- lig: lig<3> (somatic clone) PMID:23874212; lig<2> (somatic clone) PMID:23874212; lig<1> (somatic clone, nutrition conditional) PMID:23874212
- PolrMT: PolrMT<B12-3> (adult stage, conditional) PMID:21926302
- corto: corto<420> (larval stage) PMID:9463384; corto<420> (adult stage) PMID:9463384
- mir-14: mir-14<Δ1> (adult stage) PMID:24931604
- Fmr1: Fmr1<Δ50M> (pupal stage, somatic clone) PMID:18321984; Fmr1<Δ113M> (recessive, third instar larval stage) PMID:25908854; Fmr1<Δ50M> (adult stage, somatic clone) PMID:18321984; 1 more
- Chi: Chi<45F> (somatic clone) PMID:20040493
- Pten: Pten<c494> (somatic clone) PMID:10556061; Pten<dj189> (dominant) PMID:20493190
- upd1: upd1<GMR.PB> (adult stage) PMID:14668372; upd1<unspecified> (adult stage) PMID:31891940
- slo: slo<1> (adult stage, progressive) PMID:31438578
- AP-1-2beta: AP-1-2β<Δ1> (pupal stage P5, somatic clone) PMID:30142146
- nub: nub<1> (adult stage A1) PMID:18571155
- wupA: wupA<23437> (progressive, somatic clone, wandering third instar larval stage) PMID:27437768; wupA<PL87> (progressive, somatic clone, wandering third instar larval stage) PMID:27437768; wupA<hdp-2> (adult stage, dominant) PMID:25081566
- ball: ball<E107> (larval stage) PMID:16301329
- rl: rl<1> (adult stage) PMID:26542023
- sd: sd<ETX81> PMID:29080790; sd<SG29.1> PMID:29080790
- Sse: Sse<13m> (larval stage) PMID:2498166
- ush: ush<UAS.cFa> (adult stage) PMID:22174085
- spag: spag<k12101> (adult stage, cell non-autonomous) PMID:9491068; spag<k12101> (larval stage) PMID:9491068; spag<k12101> (larval stage, somatic clone) PMID:9491068
- eyg: eyg<P20MD1> (adult stage, somatic clone) PMID:14702038; eyg<P20MD1> (third instar larval stage) PMID:14702038
- unk: unk<ex24> (adult stage, somatic clone) PMID:30650363; unk<ex24> (adult stage, somatic clone, nutrition conditional) PMID:30650363
- rhea: rhea<1> (adult stage, somatic clone) PMID:23410794; rhea<2> (adult stage, somatic clone) PMID:23410794
- Ndg: Ndg<1> (larval stage) PMID:30260959; Ndg<2> (larval stage) PMID:30260959; Ndg<Δ1.4> (third instar larval stage) PMID:30567930
- sktl: sktl<Δ15> (germline clone) PMID:9832529
- Lip3: Lip3<UAS.cPa> PMID:29282281
- POLDIP2: POLDIP2<del> (spermatogenesis) PMID:39934414
- Socs36E: Socs36E<EY11> (adult stage) PMID:22802531
- stg (string): stg<hwy> (adult stage) PMID:10452846; stg<EY12388> (dominant) PMID:19825413
- hth (homothorax): hth<Meis1-P2> (somatic clone, third instar larval stage) PMID:24924198
- RpL5: RpL5<2d2> (adult stage) PMID:21890737
- Pen: oho31<k14401b> (larval stage) PMID:7790350
- CycD: CycD<1> PMID:16582602
- pum: pum<06897> (third instar larval stage) PMID:10471709
- sns: sns<sj302> (embryonic stage) PMID:33993253; sns<sj359> (embryonic stage) PMID:33993253
- Ccdc56: Ccdc56<D11> (third instar larval stage) PMID:22610097; Ccdc56<D6> (third instar larval stage) PMID:22610097
- dsh: dsh<1> (adult stage, male limited) PMID:31391193
- Klp10A: Klp10A<ThbA> (adult stage, male) PMID:27764551
